Organism: Homo sapiens
Source: Enrichr library Rummagene kinases
Set type: gene sets mined from supplementary tables of open-access papers
Resource: https://rummagene.com/

Genes (35):
- B3GNT7 (UDP-GlcNAc:betaGal beta-1,3-N-acetylglucosaminyltransferase 7)
- GDF5 (growth differentiation factor 5)
- DEDD2 (death effector domain containing 2)
- SLC25A19 (solute carrier family 25 member 19)
- CENATAC (centrosomal AT-AC splicing factor)
- POLR2H (RNA polymerase II, I and III subunit H)
- CDR2 (cerebellar degeneration related protein 2)
- WNK4 (WNK lysine deficient protein kinase 4)
- GRIN1 (glutamate ionotropic receptor NMDA type subunit 1)
- TRIOBP (TRIO and F-actin binding protein)
- TACC1 (transforming acidic coiled-coil containing protein 1)
- MIDEAS (mitotic deacetylase associated SANT domain protein)
- BOP1 (BOP1 ribosomal biogenesis factor)
- C1QTNF1 (C1q and TNF related 1)
- ALKBH8 (alkB homolog 8, tRNA methyltransferase)
- RHOD (ras homolog family member D)
- ST3GAL3 (ST3 beta-galactoside alpha-2,3-sialyltransferase 3)
- GDF15 (growth differentiation factor 15)
- DNHD1 (dynein heavy chain domain 1)
- IQSEC1 (IQ motif and Sec7 domain ArfGEF 1)
- CIRBP (cold inducible RNA binding protein)
- PSAP (prosaposin)
- TMEM268 (transmembrane protein 268)
- FGFR1 (fibroblast growth factor receptor 1)
- KCTD12 (potassium channel tetramerization domain containing 12)
- MESP1 (mesoderm posterior bHLH transcription factor 1)
- SEMA3C (semaphorin 3C)
- ACO1 (aconitase 1)
- MPRIP (myosin phosphatase Rho interacting protein)
- UROD (uroporphyrinogen decarboxylase)
- ASRGL1 (asparaginase and isoaspartyl peptidase 1)
- MED8 (mediator complex subunit 8)
- FBXO17 (F-box protein 17)
- CFAP107 (cilia and flagella associated protein 107)
- LMF1 (lipase maturation factor 1)

Set: PMC3702285-cddis2013211x6.pdf-260-LRRK1 LRRK1
Study: PMC3702285
